Organism: Rattus norvegicus
Source: Gene Ontology annotations
Aspect: biological process
Evidence codes: IBA biological aspect of ancestor; IEA electronic annotation; ISO sequence orthology; ISS sequence or structural similarity

Genes annotated directly (4):
- Hsp90aa1 (heat shock protein 90 alpha family class A member 1): involved in, IEA; ISO
- Tppp: involved in, ISS; IBA; IEA; ISO
- Tppp3 (tubulin polymerization-promoting protein family member 3): involved in, IBA
- Ttbk1 (tau tubulin kinase 1): involved in, ISO

Further genes annotated to more specific terms (87):
Ska1 Mapre1 Myo1c Mapt Hspa1a Slain2 Mecp2 Baiap2l1 Cdc42ep2 Togaram1 Ocln Rhoa Kirrel1 Arf6 Carmil2 Ankrd53 Ccl24 C3h15orf62 Ccl11 Nck2 Rictor Git1 Pycard Bag4 Carmil1
Ckap5 Apc Lmod1 Rac1 Evl Rps3l1 Nckap1l Ccl21 Fchsd2 Ptk2b Numa1 Rps3 Cav1 Mtor Cdc42ep1 Snx9 Mrtfa Fer Mapk8 Alox15 Cracd Cttn Fchsd1 Arpc2 Clip1
Slain1 Washc2c Nck1 Baiap2 Cav3 Akap9 Fmn1 Prkce Gda Psrc1 Icam1 Nphs1 Cdc42ep4 Map3k1 Drg1 Grb2 Cdk5rap2 Actr3 Hspa1b Vasp Pak1 Bin1 Pde4dip Lmod2 Pfn2
Ambra1 Csf3 Nckap1 Dlg1 Dctn1 Map1b Fes Nav3 Pfn1 Cdkn1b Mlst8 Arl2

GO term: positive regulation of protein polymerization
Any process that activates or increases the frequency, rate or extent of the process of creating protein polymers.
Identifier: GO:0032273
Synonyms: up regulation of protein polymerization; up-regulation of protein polymerization; upregulation of protein polymerization
Parent terms: is a positive regulation of protein-containing complex assembly; is a regulation of protein polymerization
Regulates: positively regulates protein polymerization
Child terms with annotated genes: positive regulation of actin filament polymerization (52); positive regulation of microtubule polymerization (34); positive regulation of free ubiquitin chain polymerization (1)
